AKAP8 (A-kinase anchoring protein 8)
Homo sapiens, ChIP-Atlas target genes

Method: ChIP-seq peaks within 1 kb of the transcription start site, averaged over public experiments; at most 1,000 genes are listed

Genes ranked by mean peak score (1000):
NPAS4, IQSEC3, XKR7, CEMP1, C20orf144, CHMP2A, PHF1, FLOT1, HTR5A, MRPL53, RAB37, ATXN2L, MAZ, SCRIB, TEDC1, SURF6, GLRA1, MTRNR2L2, DVL2, CPLX2, CELSR3, L1CAM, ZBTB12, ADARB1, BARHL1,
FAM174C, MRPL28, INSM2, CDK4, CHGB, RANBP3, SIRT7, CAPNS1, NFE2L2, UCKL1, SRCAP, LOC730183, EXOSC6, SPAG4, KLF13, SLC38A2, PTP4A1, TBCD, ABCC6, PABPN1, NUDT16L1, NRL, DCAF11, POLR3E, ABCB6,
MTRNR2L8, TCEA2, TIMM13, NTSR2, FADS2, POLR2H, AJM1, ZIM2, PEG3, NPB, IDUA, TMEM80, DEAF1, STAG1, JUND, SLC25A42, DNAJC5, FBXL17, GPX1, IPO4, FAM131A, IMPDH2, HMGB1, DUSP9, SLC16A3,
TPM1, RABGGTA, DNAJC9, UBTF, VPS28, NXF1, NFKBIA, IKBKG, G6PD, POMZP3, SNAP25, KPNB1, UQCC5, PCYT2, EPN1, SUMF2, ARFGAP2, SLC50A1, STX16, GPN2, IRF9, NEURL2, MTF2, CTSA, HDAC10,
EIF4A3, DSP, CUL7, SCRT2, LDHA, EDC4, LZTS2, C18orf32, TMEM179B, MAPK8IP2, ZNF446, RABGEF1, RAD23A, ACTB, NOL7, EIF4A1, MRPL40, HIRA, STAT3, SPHK1, CCNDBP1, GET4, CCDC92B, ASXL1, ZNF580,
EPHA10, CASC3, LENG9, RNASET2, PRKAG1, LHFPL5, WNK4, FBXW9, TRIM46, KRTCAP2, SRRM3, TUBB, ZNF34, THOC5, HBQ1, DTD2, DALRD3, ATAT1, SCFD1, PRKRIP1, CUL9, SETD5, SNAPC5, POLE4, CHRNB2,
SH3BGRL3, MDP1, LRRC59, KATNA1, IGF2, DHRS4L2, LRFN4, ACOX3, SECISBP2, ABCF3, HEATR5A, CISD3, METTL9, HES3, TLX2, BCAR1, LRRC73, HECTD1, FOXQ1, ANKRD36C, VEZF1, RNF130, HMCES, ZC3H3, EIF1,
GTF2IRD2B, AMDHD2, SHC2, TIGD1, RAB5IF, GGA2, EIF4E2, ZC3H10, TMEM242, PA2G4, NSFL1C, TMEM14B, TUBA1B, NBPF1, FAM227B, DTWD1, VARS2, SCAF11, GDAP1L1, SLC25A10, MOB4, UBE2Q1, MED23, LZTR1, DCP1A,
CYBA, THUMPD1, NDUFAF5, ESF1, RALGDS, CIAO3, SYCE1, PYGO2, PKP4, LOC101928120, CCDC148, NUF2, DYNLT2, ERMARD, CHD8, RAB17, KCNK12, VGF, CSE1L, POLD1, ABCA3, NUCKS1, TAOK2, KANSL3, PSMF1,
SP3, REX1BD, YPEL5, PTPRS, SCAMP3, PEX39, HEMK2, CCDC24, UNC80, TBC1D13, SLC35A3, SDF4, B3GALT6, GCFC2, IFT38, SLC45A4, ETV4, ZNHIT2, LOC112694756, BRMS1L, ARL2BP, PYROXD2, TSFM, HNRNPF, MRPL33,
CCDC88A, MROH6, FITM2, NFAT5, HPCA, AATF, BRICD5, ING5, USPL1, HMGA1, PDE8A, LRRC37A3, H4C12, TRIP4, PNPLA6, PMS2, AIMP2, RPS15, MRM1, HSF4, NAA80, HYAL3, DPY19L4, SREBF2, STX18,
RPS7, TNFRSF6B, ORAI3, GPS2, GCAT, SLC34A3, CHID1, NDST2, FZD5, CNPPD1, PHF13, KHK, ZFP1, SOX12, EFCAB13, RAD54L2, PLD6, ACIN1, TMX4, SNAP47, RBM4, YJU2B, SLC25A13, CELF1, NHLRC1,
DUS1L, BAIAP2, FBXO31, C16orf46, UBE2Z, TYMP, SF3A3, MAP1LC3B, SYNRG, NTMT1, CDK11A, WASHC2C, LEMD3, BIRC6, PLEKHM3, NUBP1, NOC3L, MYG1, C6orf47, CCNL1, PYGB, PRPF40A, ARL6IP6, GADD45A, STIM2,
NAT10, APTX, PCNA, PNRC1, TOB2, OGDHL, HPN, FIS1, ADK, TM9SF1, SNRPB, CIRBP, ABCA7, KRABD2, ANKRD36, FRA10AC1, NME1-NME2, NME1, C5orf24, SLC7A6OS, SLC12A5, PRMT7, MFF, KRABD5, HM13,
EIF4A2, MYL5, CDHR5, POLR2J3, CDK5RAP1, ANAPC11, ALYREF, WTAP, WDFY1, SQSTM1, SOD2, DCAF10, CCNC, ROMO1, NFS1, JMJD4, C8orf82, TMEM101, SNRPB2, DDX1, CDC73, SDHAF3, C9orf50, TEFM, MTIF2,
FARP2, POLR2C, MIPOL1, INTS12, GSTCD, PSMB10, MZF1, ZNF23, WDR35, SPOUT1, TINF2, PRMT5, PEX3, LHB, ADAT2, FUS, PET117, MLX, KAT14, DUS2, DDX28, DDAH2, GINS1, DMTN, NOL11,
ACYP2, NCOA4, EIF4EBP3, AGMAT, POLG2, XYLB, ALDOA, RPL37, VTA1, NMBR, PCGF1, EXD2, ZNF341, MRPL39, C19orf53, RANBP9, MRPL44, MARCHF4, GPR137, D2HGDH, BAD, FDPS, CCDC107, SSNA1, HAAO,
BRPF3, ANAPC2, RMND5A, RBM28, ADNP, COMMD1, TSPAN10, NPLOC4, HBP1, SCGN, MKS1, ZNF696, PMVK, SST, PCID2, GORASP2, EPM2A, CUL4A, TCIRG1, RIF1, INTS15, AKAP8, RSRP1, RNF225, TOB1,
SGF29, UBA52, CD320, RBM18, MRRF, TSEN15, RBM45, FAABTP, ST3GAL3, MVB12A, MXD1, CMTR2, ERCC4, GEMIN7, ARL6IP1, PLA2G12A, KDM1A, RRP36, CEP192, ATP5F1E, EIF2D, BACC1, ANK1, TBL3, SRP68,
NCOA5, MRPS5, FMNL3, RHOT2, RFC1, F7, OSBPL8, HDDC2, GOT2, UGGT1, TTPAL, SLC35B1, SIX5, BMP4, TCFL5, MMP24, KDM3A, EVA1B, C14orf119, RAD50, NAGK, SEZ6, NPPB, IKZF3, TAMM41,
MIOX, CRLS1, RWDD1, FDX2, WDR24, HNRNPH1, TLCD1, RABL2B, PHF3, CLEC16A, ZNF337, PSMD12, PPP1R37, FGFR4, ENOSF1, DONSON, RPL31, NECAB3, MBIP, DNAJC6, PPP1R3E, ASCC3, PPP4R3B, XTBD1, SULT1A4,
SULT1A3, SCAND1, MRPS23, HDAC2, AKAIN1, TRIM74, RTEL1, NABP1, MTG1, DR1, CFL2, SNX17, EIF2B4, DHRS4L1, CHGA, CCT4, CCDC183, CHD9, RRN3, G2E3, CACYBP, AMZ2, TACO1, SPOP, PUM2,
PTPRN, HDAC4, DNAH14, TNFRSF19, NOP9, GTF3C3, DHRS1, CDIP1, BUD13, DUSP28, CCAR2, ANKMY1, VPS33A, MC1R, VWC2L, SERTAD3, IFITM10, DMAP1, ATIC, RPP21, FGA, DSTYK, DIAPH1, ABHD12, SLC25A51,
SLC25A21, NCOA2, SEC23A, NUP54, MYADM, FOXO3, VRK2, SDR39U1, LDAH, APOB, GCHFR, AKAP1, MST1, CPEB2, TRIM52, TOMM34, PCK2, DCP1B, ZNF843, SCRT1, RSPH3, PPP1R3C, MRM3, JPT2, GTF2H2,
GLOD4, CWC25, COPS7B, SRSF4, ALG1, IDH3B, CX3CL1, BBS1, DPY30, BCL7C, CCDC138, STAT1, RABIF, NOB1, TRDMT1, SPNS1, LTBR, GTF2H2C_2, FILIP1L, TATDN3, RHOF, NSL1, IFNAR1, TAB1, PTDSS1,
PRKRA, PJVK, MTERF3, ENO1, DNMT3A, SLC35F5, PTPN4, MRNIP, HSPE1-MOB4, HSPE1, HSPD1, CPPED1, SMG5, PIP4K2B, PGRMC2, FOXJ3, EPOP, E2F6, TXN2, SUPT3H, STK4, MRPL58, MIA2, CCDC66, BSCL2,
TOMM22, PIGF, GSTA4, GANAB, DHDDS, CRIPT, C10orf88, RIPK1, KIFC1, AGPS, SPAG16, PAFAH2, NRSN2, LATS1, DYNC2I1, ZNF721, PIGG, H4C11, FOXN2, DNAJC14, SECISBP2L, RALGAPA1, POP7, MAPK8IP3, CDK6,
ZSCAN30, HAPSTR1, AP3S2, RTF2, MRPS31, LUC7L, IMPA1, VCPKMT, THOC3, RNF43, RNASEH1, PSMD3, EEF2K, ZBTB45, RPS3A, RNMT, MRPL45, MIMS1, AARS2, WDR27, SLC44A1, NDUFAB1, MYH7B, MPHOSPH6, GSS,
C6orf120, CSTF1, CDH24, AURKA, ADGRG6, ANKEF1, ZCCHC3, SAR1B, PGAM5, NOC4L, MEMO1, LRP2BP, DDX51, ARFGAP3, ANKRD37, SIRT5, SF3B6, INPP5K, FAM228B, CFAP53, UCHL5, TMEM91, RPL27, RO60, CD68,
B9D2, TAF10, SAC3D1, LZTS3, EIF3C, DHRS13, AP1AR, ZCWPW2, SMARCD2, RIOK1, HNRNPA3, CAGE1, AZI2, ATAD2B, XRN2, RANBP2, PCNX4, P4HA1, NOL3, LAMP1, CTNNB1, ZACN, PTP4A2, CHMP4A, PURA,
PMS1, ORMDL1, CAMTA2, ZSWIM7, ZNF84, TTC19, PARP16, ODC1, AIRIM, ZC3H6, SYP, PPP1CB, EFTUD2, CIAO2B, CES2, DNAAF19, WFIKKN1, VSNL1, TMEM106B, MTHFD2L, TRMT61B, THNSL1, SEC13, RRP1, MMAA,
LAMTOR5, ID1, EIF3CL, WDR90, R3HCC1, NDUFA12, LOC100287896, LIPT2, KIZ, CIMIP6, BRIX1, TVP23B, TTLL4, TRMT6, MCM8, FAM162A, COG7, MIX23, AIFM2, USP42, UFL1, SRP54, NT5DC1, MMADHC, UNC50,
TEX261, RPS15A, NCOA3, COA5, ZNF846, SEPTIN9, RNF146, PDF, ATP7B, ALG11, YTHDF1, RPL37A, PIKFYVE, PIGU, OXA1L, NPM1, NECAP2, EDEM2, AURKAIP1, YAP1, OPRM1, GXYLT1, GDI2, ZNG1E, ZNG1C,
AHI1, WDSUB1, NUP62, MFAP3, ITPRID2, IL4I1, FAM114A2, ATF5, SIVA1, PGBD2, GPAA1, ZSWIM1, POM121C, EBAG9, CERS6, ZNG1B, ACO1, AAR2, PLPP5, JMJD7-PLA2G4B, JMJD7, TRMU, PSMG1, GZF1, GGCX,
FANCD2, TSGA10, ERLN, R3HDM2, EIF2B3, C2orf15, VPS29, USP31, TOMM6, THUMPD2, SAYSD1, RAD9B, FIGNL1, B3GALT4, VPS4A, TMEM230, RSAD1, PPME1, POLR1D, NAT8, C2CD3, BPHL, ATRN, ABCF1, SSBP1,
RPL5, POU2F1, BCAN, ZNF770, TMEM14A, SLC25A36, PM20D2, NAA60, KIF16B, HAUS4, ERLEC1, ERCC5, CCDC83, CCDC34, ASB3, ALG5, ZNF391, PIK3R3, PCMTD2, KAZALD1, GNE, CRELD1, COPS8, C7orf25, ANKS4B,
SRSF2, SIN3A, PKIG, MFSD11, GTF2H2C, ZNF331, NOLC1, MTX2, ERI1, RBM12, LTV1, HES1, DDX19A, CPNE1, WRNIP1, TOX4, TARS3, SCAP, SCAF1, RAB2B, MCOLN1, C11orf91, STEAP1, PPP4R3A, POFUT1,
PLAGL2, PELI1, MIEN1, MARCHF7, KIAA1958, DRG2, CRNKL1, CFAP61, HSDL2-AS1, TMX3, THOC6, SEC31A, PRR7, PNPT1, HCFC1R1, CCDC102B, BIRC5, ZCCHC7, YWHAZ, TDRD7, SNRPC, NACA, MGAT1, EXOC2, ACSL3,
ZNF397, USP14, RHBDD1, OPA1, NCOA7, KLHL21, INTS5, DHRS7, CRTC2, COX16, BRWD1, TMEM248, RILP, NMRAL1, KRI1, HMOX2, ECI1, CEP83, ZC3H4, SRSF1, PPCDC, KDM8, H4C3, GPN1, FANCL,
CCDC121, SCAF8, NET1, MRPL21, MAP3K3, IGHMBP2, ICE2, GINS3, DHRS4, STOML2, MORN2, DHX57, TMEM86B, NID1, MRPL16, HS1BP3, ATG7, ZNF212, RMDN2, NDUFA6, SPRN, RRP1B, PRMT2, POLR3G, PARL
